Organism: Caenorhabditis elegans
Source: Gene Ontology annotations
Aspect: biological process
Evidence codes: IBA biological aspect of ancestor

Genes annotated directly (1):
- amn-1 (Protein amnionless): involved in, IBA

GO term: renal protein absorption
A renal system process in which proteins are taken up from the collecting ducts, glomerulus and proximal and distal loops of the nephron. In non-mammalian species, absorption may occur in related structures (e.g. protein absorption is observed in nephrocytes in Drosophila, see PMID:23264686).
Identifier: GO:0097017
Parent terms: is a renal absorption
